Organism: Mus musculus
Source: MSigDB 2026.2.Mm, GO biological process

Members (97):
Adipoq Afap1l2 Anxa1 Anxa4 Apoa2 Arrb1 Bcl10 Bcl3 Bpi C5ar2 Cactin Calca Camp Cd14 Cd2 Cd244a Cd74 Chi3l1 Clec7a Crp Ddit3 Defa17 Defa2 Defa23 Defa24
Defa25 Defa26 Defa27 Defa28 Defa3 Defa30 Defa31 Defa34 Defa40 Defa5 Duox1 Elane F2r F2rl1 F3 Fadd Fcna Fcnb Ffar2 Gdf2 Hmgb1 Hspa1a Hspa1b Hyal2 Il17d
Il17f Il18 Il1b Il6 Klf4 Lamtor5 Lbp Lep Map2k5 Mapkbp1 Mavs Myd88 Nlrp10 Nod1 Nod2 Nos2 Otud7b Park7 Prg3 Prkd2 Ptger3 Ptger4 Ptpn22 Ptprc Pycard
Rab1a Rela Rigi Ripk1 Serpine1 Siglech Ssc5d Stat3 Syk Tirap Tlr1 Tlr2 Tlr3 Tlr4 Tlr5 Tlr6 Tlr7 Tlr8 Tlr9 Tnf Wnt5a Zfp580

Gene set: GOBP_INTERLEUKIN_8_PRODUCTION
interleukin-8 production
Exact source: GO:0032637
